Organism: Homo sapiens
Source: ChEA3 tissue library, retina
Content: genes co-expressed with the factor in samples of this tissue

Co-expressed genes (300):
MTND6P24, BSND, KIR3DL2, LY9, RP11-231P20.2, POU2F3, CATSPERG, RP11-104H15.12, MLIP, MTND2P19, SPAAR, OR8S1, OR7E1P, MTND6P8, MTCO1P6, PRORY, CXCR2, TMC1, HTR3C, RASGRP4, MTATP6P3, MTND5P18, RP11-38O23.4, MTCYBP1, HNRNPH1P1,
ANP32CP, MTND5P33, RP11-567M21.3, MTND6P9, RP11-118E9.1, MTCYBP28, CAPN8, MTCO1P45, MTND5P6, MTCYBP20, OR7A17, SLC25A53, NLRP13, TACR2, ADGRG4, MTATP6P2, HNRNPA3P15, RPL5P21, RP11-925D8.3, MTND4P18, MTND4LP20, MROH3P, SLAMF1, RP11-294C11.10, LBP,
MTATP6P18, LILRB2, WFDC8, CLNK, CD300E, OR6U2P, ZNF773, TUBB4BP4, RP11-375A20.1, ARMC3, CTBP2P1, OFD1P15Y, MTATP6P11, FCGR3B, MTCO1P23, RAET1M, RP11-417J1.3, AC114783.1, RP11-1217F2.9, SLC22A24, RP11-597G23.1, IGKV3D-25, HSD3B2, RP11-665E10.1, TRAV14DV4,
HYPK, MTND1P31, MUC7, OR9G9, MTCYBP24, AL360294.1, SIGLEC14, CCL3L3, AKR1C7P, ZNF733P, SPATA31C2, OR8B4, CSF3R, OR52N3P, HPSE2, CPO, USP17L6P, CLEC4M, ADGRE2, LGALS17A, MTCYBP19, MTCO3P8, MTATP6P23, KCTD9P3, EVI2B,
MAP3K19, MTCO1P46, ASS1P4, KCNK18, NXPE2P1, OR10J4, NXPE4, HNRNPA1P76, RP11-1299A16.1, MTND4P29, CHIT1, OR10W1, TRBV15, AOX3P, RP11-321E2.2, CYP2G2P, CR2, OR7E41P, CYP4A27P, MTND5P41, CFAP53P1, CXorf65, RP11-193H5.8, AQP7, RP11-512G4.1,
HNRNPA3P16, RP11-575G13.3, FMO6P, MTND5P30, RP11-609L3.2, OR6C69P, IL40, CIITA, OR1D5, SLC12A1, SIDT1, REG4, MTCO3P41, CYP4F22, UBE2U, KRT18P59, RP11-521C20.1, AC090960.1, CYP4A22, SPATA31D1, RP11-147B8.4, ZSCAN5A, ZBTB3, OR9I1, AC069542.1,
ADAM3A, LYZ, IRF5P1, PLCXD3, FBXL2, AC103563.2, CDC27P2, OR2T1, GLUD1P4, MTND3P20, FANCD2OS, RP11-355I22.8, RPS3AP50, MTND4P14, LYZL2, DNASE2B, TVP23CP1, RP11-148O7.2, RP11-572H4.1, AC090955.5, AC008834.2, RP11-93M12.1, SLC26A9, MMP8, ATP8B5P,
RP11-846F4.14, RP11-809N15.3, WASF1P1, GSTA3, GAPT, MTCO3P35, RP11-795A2.2, MTND5P15, TAS2R16, NLRP4, MTND6P19, OR4D10, OR8J2, UPK1A, CATSPER2, SDR42E1, RP11-89B16.2, HSPD1P9, HYAL4, RP11-72K17.2, GSTA7P, DCAF4L2, HNF1A, SHCBP1L, RP11-618I10.2,
TMEM154, RP11-188P8.3, AC114814.2, ADIPOR1P1, RP5-1033H2.1, OACYLP, MTND4LP30, XAGE1B, VTCN1, CDC20B, PRB1, CD38, IL10RA, LRRK1, ZSCAN5C, RUFY4, RP11-321E2.6, RP11-795A2.3, RP11-1396O13.14, MTND4P9, IL9, MTND2P13, OR8G2P, DEFA9P, CTD-2218K11.3,
RP11-193H5.7, MTATP6P14, SNRPD2P2, MTATP6P9, RP11-728L1.1, ANKRD36BP2, MTCO1P35, SERPINA7, CD3D, ALG3P1, RPL21P123, DEFB127, NLRP5, RP1-130G2.1, NPAP1, KRT90P, ABCG8, PGC, RP11-515C16.7, GOLGA8DP, TSPY12P, RP11-618I10.1, JCHAINP1, NDUFB9P3, GCSAML,
TTTY25P, TXK, AIFM1P1, MYOM3, C8B, RP3-522P13.2, BNIP3P2, C13orf42, DNAI4, POTEB, MTCO1P4, SLAMF6, RP4-576H24.2, GAB3, WFDC3, OFD1P10Y, AC018865.11, RPL30P6, MTCYBP13, DBIL5P2, ENSAP3, OR4C48P, RP11-68D16.2, ANKRD18DP, MTND5P25,
OR9Q2, OR7C2, RANP7, RP11-530I17.2, GOLGA8UP, HLA-L, AMY1C, SSX5, RP11-44K6.5, RP11-681L4.2, RPL39L, ABHD12B, UTS2B, SERPINA12, ZIK1P1, RP11-1217F2.17, RP11-702C7.2, OR4C13, HNRNPA3P5, MTND6P18, MUC4, AC012454.4, TMEM207, OR9H1, FOXL2NB

Transcription factor: AIRE (autoimmune regulator)
